Organism: Homo sapiens
Source: Gene Ontology annotations
Aspect: biological process
Evidence codes: IBA biological aspect of ancestor; IEA electronic annotation; IMP mutant phenotype; ISS sequence or structural similarity

Genes annotated directly (11):
- RCOR1 (REST corepressor 1): involved in, IEA
- MTURN (maturin, neural progenitor differentiation regulator homolog): involved in, IMP PMID:24681962; IBA; IEA
- HMGB2 (high mobility group box 2): involved in, IMP PMID:19965638
- KDM1A (lysine demethylase 1A): involved in, IEA
- SCIN (scinderin): involved in, IMP PMID:11568009
- ZNF16 (zinc finger protein 16): involved in, IMP PMID:16628192
- RAB7B (RAB7B, member RAS oncogene family): involved in, IMP PMID:20953574
- PITHD1 (PITH domain containing 1): involved in, IMP PMID:25134913; IBA; IEA
- THPO (thrombopoietin): involved in, ISS; IEA
- FAXDC2 (fatty acid hydroxylase domain containing 2): involved in, IMP PMID:27689744
- TESC (tescalcin): involved in, IMP PMID:17717601

GO term: positive regulation of megakaryocyte differentiation
Any process that activates or increases the frequency, rate or extent of megakaryocyte differentiation.
Identifier: GO:0045654
Synonyms: up regulation of megakaryocyte differentiation; up-regulation of megakaryocyte differentiation; upregulation of megakaryocyte differentiation
Parent terms: is a positive regulation of myeloid cell differentiation; is a regulation of megakaryocyte differentiation
Regulates: positively regulates megakaryocyte differentiation
